Gene set: 12S U11 snRNP
Species: Homo sapiens
Database: Harmonizome dataset CORUM Protein Complexes
Link: http://mips.helmholtz-muenchen.de/genre/proj/corum/complexdetails.html?id=1068
Set type: protein complex
Association: protein-protein complex associations from curated complexes
Measurement: association by literature curation

Genes (15):
- PDCD7 (programmed cell death 7)
- PRKRIP1 (PRKR interacting protein 1)
- SNRNP25 (small nuclear ribonucleoprotein U11/U12 subunit 25)
- SNRNP35 (small nuclear ribonucleoprotein U11/U12 subunit 35)
- SNRNP48 (small nuclear ribonucleoprotein U11/U12 subunit 48)
- SNRPB (small nuclear ribonucleoprotein polypeptides B and B1)
- SNRPD1 (small nuclear ribonucleoprotein D1 polypeptide)
- SNRPD2 (small nuclear ribonucleoprotein D2 polypeptide)
- SNRPD3 (small nuclear ribonucleoprotein D3 polypeptide)
- SNRPE (small nuclear ribonucleoprotein polypeptide E)
- SNRPF (small nuclear ribonucleoprotein polypeptide F)
- SNRPG (small nuclear ribonucleoprotein polypeptide G)
- SRSF7 (serine and arginine rich splicing factor 7)
- TOE1 (target of EGR1, exonuclease)
- YBX1 (Y-box binding protein 1)
